Organism: Mus musculus
Source: miEAA, GO Annotations mature

microRNAs (2):
mmu-miR-1a-3p, mmu-miR-208a-3p

microRNA set: regulation of cardiac conduction (GO:1903779)
